hsa-miR-429
Homo sapiens, miRecords validated targets

Validated targets (9):
- PTPRD (protein tyrosine phosphatase receptor type D): PMID 20005803
- ZFPM2 (zinc finger protein, FOG family member 2): PMID 20005803
- WDR37 (WD repeat domain 37): PMID 20005803
- BAP1 (BRCA1 associated deubiquitinase 1): PMID 20005803
- RERE (arginine-glutamic acid dipeptide repeats): PMID 17923093
- ERBIN (erbb2 interacting protein): PMID 20005803
- KLHL20 (kelch like family member 20): PMID 20005803
- ERRFI1 (ERBB receptor feedback inhibitor 1): PMID 19671845
- ELMO2 (engulfment and cell motility 2): PMID 20005803
